Organism: Mus musculus
Source: Rat Genome Database disease ontology annotations
Evidence codes: IDA direct assay; IMP mutant phenotype; ISO sequence orthology

Genes annotated directly (16):
- Apoe (apolipoprotein E): susceptibility, ISO PMID:18296645
- Plekhg2 (pleckstrin homology and RhoGEF domain containing G2): ISO from ClinVar PMID:25741868
- Neurog3 (neurogenin 3): ISO from ClinVar PMID:25741868
- Alx4 (aristaless-like homeobox 4): ISO from ClinVar PMID:19692347
- Cckar (cholecystokinin A receptor): ISO PMID:15908333
- Dnase1l3 (deoxyribonuclease 1-like 3): ISO from ClinVar PMID:25741868
- Cftr (CF transmembrane conductance regulator): ISO PMID:12184527
- Sqle (squalene epoxidase): IDA PMID:14684588
- Ugt1a1 (UDP glucuronosyltransferase 1 family, polypeptide A1): susceptibility, ISO PMID:10498597; ISO PMID:17593033; ISO PMID:18081723
- Cyp17a1 (cytochrome P450, family 17, subfamily a, polypeptide 1): ISO PMID:16381022
- Slc12a2 (solute carrier family 12, member 2): ISO from ClinVar PMID:25741868
- Soat2 (sterol O-acyltransferase 2): susceptibility, IMP PMID:11100118
- Alas2 (aminolevulinic acid synthase 2, erythroid): ISO from ClinVar
- Echs1 (enoyl Coenzyme A hydratase, short chain, 1, mitochondrial): ISO from ClinVar PMID:25741868
- Srebf2 (sterol regulatory element binding factor 2): IDA PMID:15062879
- Aspg (asparaginase): ISO from CTD PMID:12902918

Further genes annotated to more specific terms (8):
Abcb4, Abcg8, Cck, Gnas, Hmgcr, Pla2g2a, Pot1a, Smad4

Disease: cholelithiasis
Presence or formation of GALLSTONES in the BILIARY TRACT, usually in the gallbladder (CHOLECYSTOLITHIASIS) or the common bile duct (CHOLEDOCHOLITHIASIS).
Identifier: DOID:10211
Synonyms: Cholelithiases
Parent terms: is a gallbladder disease; is a biliary tract disease
Child terms with annotated genes: cholecystolithiasis (9); choledocholithiasis (1); Gallstones (8)
